# Duplicate uterine cervix

Organism: Homo sapiens
Source: Human Phenotype Ontology gene annotations

A congenital developmental defect characterized by the presence of two cervices on the uterus.

Genes with this phenotype in their diseases (1):
- HOXA13 (homeobox A13): hand-foot-genital syndrome (OMIM:140000, 2/2)

Identifier: HP:6000414
Synonyms: Cervical duplication
Parent terms: is a Abnormal uterine cervix morphology
